Organism: Saccharomyces cerevisiae S288C
Source: Alliance of Genome Resources disease annotations
Evidence codes: IEA electronic annotation

Associated genes (1):
- OCT1 (metalloendopeptidase): implicated via orthology, IEA based on MIPEP (Hsa)

Disease: combined oxidative phosphorylation deficiency 31
A combined oxidative phosphorylation deficiency characterized by global developmental delay, severe hypotonia, and left ventricular non-compaction that has material basis in homozygous or compound heterozygous mutation in the MIPEP gene on chromosome 13q12.12.
Identifier: DOID:0111488
Synonyms: COXPD31; lethal left ventricular non-compaction-seizures-hypotonia-cataract-developmental delay syndrome; MIPEP-related condition
Parent terms: is a autosomal recessive disease; is a combined oxidative phosphorylation deficiency
